# electron-transferring-flavoprotein dehydrogenase activity

Organism: Bos taurus
Source: Gene Ontology annotations
Aspect: molecular function
Evidence codes: IBA biological aspect of ancestor; IEA electronic annotation

Catalysis of the reaction: a ubiquinone + reduced [electron-transfer flavoprotein] = a ubiquinol + H+ + oxidized [electron-transfer flavoprotein].

Genes annotated directly (2):
- AIFM2 (AIF family member 2): enables, IBA; IEA
- ETFDH (electron transfer flavoprotein dehydrogenase): enables, IEA; IBA

Identifier: GO:0004174
Parent terms: is a electron transfer activity; is a oxidoreductase activity, acting on the CH-NH group of donors, quinone or similar compound as acceptor
